Organism: Homo sapiens
Source: Enrichr library CellMarker 2024
Set type: marker genes of a cell type
Resource: http://bio-bigdata.hrbmu.edu.cn/CellMarker/

Genes (24):
CD14 CD34 CEACAM8 CXCL8 DUSP2 FCGR3A FUT4 GBP1 GBP4 GBP5 IFIT3 IFITM2 IRF1 MPO PI3 S100A6 S100A8 S100A9 SLAMF6 SLC25A16 STAT1 TAGAP TAP1 TNFSF13B

Set: Neutrophil Bone Marrow Human
